# mRNA_ZFP281_18757296

Organism: Homo sapiens
Source: Harmonizome dataset ESCAPE Omics Signatures of Genes and Proteins for Stem Cells
Set type: PubMedID
Association: gene-PubMedID associations by PubMedID of publication reporting gene signature
Measurement: association by data aggregation

Positive association (244):
PCBP4, UTF1, DAG1, ATP1B2, FIP1L1, FAM221A, ORC4, ADSS1, FAM50A, UFSP2, RNMT, PACS1, RUNX1T1, LOC81691, PTER, AP3S2, MARCKSL1, FZD7, TLE6, SSBP2, JAKMIP1, DNMT3L, PLAA, MOSPD1, SUPT6H,
KCTD10, PRMT2, PPM1J, GTF3A, RALGPS2, ZYX, CTNNA1, SULT4A1, CBX3, ATP1B3, COX15, UBE2E1, NUB1, HAT1, F2RL1, LY6E, FAM111A, CASTOR1, KHDRBS1, TAS2R46, DCAKD, VSIR, PEX6, FAM117A, RPL22,
HPS1, AGRN, PCBP2, PHC2, PLA2G10, ST6GAL1, NTPCR, ARHGAP39, SNX8, CMAS, NFKB1, PLEC, ZMYM3, GSTM5, HIP1R, ZNF597, RAMP3, TMEM63B, OLIG1, SUCLG2, TOR3A, MXRA8, PLA2G12A, MAPK11, NREP,
TCEA3, CRABP2, CAMK2B, TTC27, RAMP2, FHL1, DDX25, PIP4K2A, RBMX, GNL2, ZNF717, LARGE2, RAD50, PDLIM4, CA4, GNA11, PTDSS2, MIPEP, PKDCC, IGF2BP3, PEX2, ECPAS, CBX7, IGF2BP1, VAMP8,
SLTM, IL1RAP, DNAJC6, THUMPD1, PRPS2, PRC1, TESMIN, TAF6, MACROH2A1, DAPK1, RAD52, ACTR1B, SOX11, RNF145, INSL6, MPIG6B, SMAD5, PIWIL2, PTGES3, BCAP29, RAP1B, FOXJ3, TMEM25, EIF2S2, LTAP1,
ZC3H10, LHX1, SMS, MAPK8IP2, SAE1, SATB1, PRAMEF12, VILL, LDHB, CDKL2, CADM1, ZNF281, PLAC8, CELA1, MAP7D3, ARAP3, PROM1, CTNNAL1, CDC42EP5, NRG4, ACOT1, PALLD, TYSND1, RHOB, PPP1R18,
NXT2, HSD17B11, BAG6, DPPA4, SDF4, ADIPOR2, CD276, C1orf174, FUNDC1, NT5DC2, UNC5B, FAM219B, TRAFD1, FIGN, SERTAD3, UBE2E2, COTL1, NIT1, LRIG3, STAU2, PITRM1, BUB1B, FXYD6, CATSPER2, RECK,
CYP11B1, CEP68, JOSD1, CHD7, POMGNT2, RIOK3, STT3B, IGSF1, BCKDHB, SKP1, UBE2N, PMEPA1, CCDC191, SEC22A, ATXN10, SACK1G, RNF125, MCRS1, TADA3, KIDINS220, RSL1D1, SMYD2, TBC1D22A, NUDT9, IFT43,
UCHL1, PIP4P2, SLC2A6, PLEKHG4, PDZK1, DCTD, BSX, TCEAL5, TFB1M, PELO, NCAPH, ANKH, GTF2F2, TFAP2C, PHF7, PPIL6, ANKLE2, MSL1, STK31, ENO3, PCNA, IFT57, VPS50, STK39, AAMP,
WDR45B, ARMCX2, DPPA3, ENTPD2, PCYT1B, FAHD2A, CLNK, LDAH, PDCD4, NUDT16, EPHA8, AASDH, ETS2, MPLKIP, TSEN34, KANK1, WASL, WHRN, IGF2BP2

Negative association (67):
ALDH3A1, ARFGEF2, ARFIP2, ATE1, BBS2, BCL2L1, BIRC7, BMAL1, BNIP5, CA13, CATSPERZ, CBR3, CDC42EP1, CDYL2, COBL, CRTAP, DEF6, DNAJC5G, EFHC2, EFHD1, FGFRL1, FOXG1, FOXK2, FSTL1, GPHA2,
GPX2, HIC1, HLA-E, HNF4A, HSPB1, IFNLR1, KCNK7, KLHL9, LARS2, LDHAL6B, LMCD1, LRRC28, LYPD2, MRAS, MTIF2, MXI1, MYLK, NAPSA, OTX1, P3H1, PIAS3, PIGA, PLCE1, POF1B, POMT2,
REN, RHBG, RND3, RPL39L, RPP40, SMARCD3, STAT1, STAT3, SWAP70, SYDE1, TACC2, USP53, VAX2, WAS, ZNF445, ZNF750, ZP3

Study: PMID:18757296
